Bladder Neoplasm
Homo sapiens, Enrichr library DisGeNET

Set type: genes associated with a disease
Resource: https://www.disgenet.org

Genes (1216):
ITGAL HPSE FEZ1 ABO NR1H2 CCNA1 MSR1 COL1A2 RB1 HMGA2 PRKCA MTUS1 CCND3 YAP1 CSF2 IGF1 ST3GAL1 ZMYND10 ATG2B CEACAM7 NR3C1 PPM1A NRG4 CASP9 FGFR3
SCAF11 BAX IFNL2 XAF1 KLK13 AKT1 MIR576 OXA1L RARB PLAUR FGFRL1 LIN9 DHDDS OIP5 DFFA WDTC1 ZNF35 RALBP1 PBOV1 CBLIF WNK1 LARP6 COMMD3-BMI1 TOP1 MAP2K1
PDGFRA DAB2IP CD27 MKI67 ZEB2-AS1 DAB2 GRN MACROH2A1 MMP9 SLC7A11 HMGN5 CDKN2A PMF1-BGLAP NLRP2 FUT1 IL17F PAK1 IL6 MIR582 VWA3A CYP4B1 NOTCH2 MIR608 TGFB1 BMI1
MMP7 CCR2 ZNF217 BGN ALOX5 MMP12 ARL6IP5 CIP2A GPNMB LGALS7B SKP2 ANKFY1 HERPUD1 PON2 NAT2 PTBP1 HEPACAM PMF1 TUG1 MIR99A ADAMTS1 TWIST1 BPTF CEP55 SOCS1
ATF3 MMP11 ANXA2R MMP10 CACNA1A AGTR2 GSTP1 ROCK1 HYAL1 SLC38A6 KLHL1 NCSTN ING2 BRAF TLX3 KLF5 HOXB2 CFLAR SOX10 TNFSF10 TP53 CDR1-AS RELA GGH TEAD1
CDH2 RHOA PHB1 CARD16 JAG1 HGF BICDL3P FANCC BCAN LAMC2 LETM1 PAX6 MAP2K7 CYP2C19 MCM2 PARP1 CDK4 BIRC7 TP53INP2 USP7 ARID1A RTRAF XIST SH3BGRL3 LCP1
TACC3 POU5F1 MDC1 MIR663B CLDN4 GAS5 SCD MTOR EPHB4 HSD3B1 FSIP1 ETS2 CYP27B1 ITGAM PRKAB1 MIR452 CD82 NPM1 ADAM9 FASLG PPP2R2A XRCC3 MAPK7 UTS2R BIRC5
GSTO1 HLA-DPB1 CREB1 MIR146A MMP13 GSTM2 FBXW8 KRT20 ENO2 GABPA THM RMC1 GLYAT TLR4 PRKAA2 CXCL1 BCLAF1 PAX2 CCNE2 FERMT2 TRPV1 GNL3 ASAP1 MRPL28 AKR1C2
ERBB3 ACP3 SMAD2 AGFG1 NFATC1 CD14 MAP3K5 PAX5 FOXO1 UGT1A7 PTEN ALOX15 ACKR3 WNT16 BCL2A1 MIR451A SERPINB5 PCNA CPQ SDF4 MAP4 NRG1 SMC1A PNP CTNNA1
WASF3 CAV2 SULT1A1 NFKB1 KAT5 LEPR MIB1 TOP2A SNAI1 KRT5 IL17B SLCO6A1 MIR19A GDF15 FN1 CDK6 DXS435E TMEM129 FGF1 SHH RHOC COMT GZMB CTSD IFNA2
IGFBP5 AGO2 ALCAM TBX3 MIF HSPB2 XRCC2 SPINT1 ERBB4 POLB MIR195 MRE11 PIGU FGF4 MIR140 MIR29C SRC BIRC3 HOXB13 IL27 TBPL1 HOXA1 SARDH MIR193A HOXB5
DAP ANIB1 NXT1 IFNAR1 HSPA1A CYP2E1 RASSF7 NCOA3 MAGEE1 TWSG1 CD40 KMT2D GNB4 ESCO1 MIR203A MIR126 CREB3L1 YY1AP1 PXN PPM1D LIAT1 IL2 PABPC1 AKR1C3 ADH1C
MMP2 UPK3A EIF4G2 MIR370 MIR204 RBBP8 MIR221 CD46 FSCN1 CD80 NFE2L2 ABCB1 NDRG1 SEMA6A NELFE MGAT5 GJB2 IL20 CXCL5 VHL UNC5C NUPR1 PDPN LPAR6 IL24
MLH1 GSTA1 EDNRB WIF1 RAD23B HSP90AA1 CHPT1 CHD5 EIF5A2 NCOR1 FOXQ1 RASA1 TNFRSF10A MIR197 MED30 NRSN1 TYMS GUSB CTSC PRKAA1 AHR IQGAP1 USP22 AADAC HAS1
SFRP1 MIR155 COL5A2 CCNB2 BCL2 CEACAM1 TICAM2 CYP1A2 PHLPP2 AKR1C4 TIMP2 MIR34A LTBR CYP3A4 FOSL1 CSF3 PRKDC SYCE1L AXL IFNAR2 TFRC MIR205 HAS2 CSF3R CD274
NTRK1 EBAG9 OPCML TP63 CERS2 XRCC6 RALGPS1 WNT7B BRCA1 RAB25 IL4R E2F3 CHRNA4 CXCL10 CD163 MIR183 NOTCH1 ITGA3 MIR5195 PRTN3 CETN3 MSH2 PSIP1 SLC31A1 XRCC1
MDK ACTB EGR1 S100A8 TPPP DBN1 MIR17 KRT16 CSMD1 HTN3 ADAM15 DNMT3A MIR186 TYMP MDM2 BLM EGFR HSPB3 NOX1 NR1I2 POLD1 PBK SP1 MLXIP APEX1
AKR1A1 CASC2 CHEK2 CEACAM3 BRINP1 POSTN ALDH1A3 UVRAG WWOX HBB LPA CLIC3 TRIO MIR214 MIR146B SLC11A1 MBD2 VAX1 CD40LG IFN1@ CCL22 HMGB1 PEMT PYCARD MIR558
TNF TNFSF4 SNCG LRIG1 GPX1 AKT3 NT5E MAPKAPK2 PRSS3 SUFU YBX1 GH1 SLC16A4 NAMPT RIT1 MIR301B ITGB1 IL15 EGF MIR137 EZH2 EPCAM PIK3CB HLA-A PRDM2
ASXL2 PIK3CD DDX20 IGFBP3 RPE65 NNMT GSTT1 TRPM7 KRT14 SLC2A1 APOBEC3B DLL4 MAGEA3 MIR141 MUC7 MIR27B RASSF1 SAI1 FLNA SDHB FZD4 HK1 ESR1 DDX39A PDIA6
KDR RBX1 ADH1B SLC14A1 MIR433 KIF20B SLC16A3 SLC26A6 CSTP1 IL5 USP28 ITGA5 ID1 KDM6A NMU KPNA2 SLC6A2 PRC1 MMP1 STAT3 MIR133B S100B MAP3K7 RAB27B HOXC9
ING5 CD9 FANCL EDNRA FAS KLK5 ANPEP VEGFA MTR RALB COL18A1 IL6R IL10RA KMT2C CDKAL1 SRM CGB3 MMP14 BLCAP PIK3CG EP300 CCNJ IL10 NDRG2 CISH
RAB27A HPR MIR21 JUND AGT HMOX1 CYP2D6 CKAP4 SIRT7 RIMS2 NR3C2 SRA1 MPO WNT5A BCL2L12 CYP2B6 LIG1 UGT2B7 PLIN2 FGF3 LINC01194 LZTS1 FBXW4 ARHGDIB BUB3
MCAT HLA-G S100A6 GRB2 IMP3 MLH3 NHERF2 DCN TBXAS1 ATP5F1D MUC5B DKK3 IFNA13 GEM HTRA3 SLC12A7 MLRL VTA1 S100A4 NGFR CTCF BECN1 NTHL1 CCND1 MIR574
ITPR3 MEG3 FOXO3 JUNB CRIPTO POLI PAH STK11 PDCD6 ZEB1-AS1 DUXAP10 ST6GALNAC1 TFPI CD200 CALD1 RAPGEF3 PDC PSEN1 MTSS1 ABCC1 MIR145 FABP4 IL1A TERT SERPINE1
NUMA1 PTGS1 FST FOXA1 BUB1 GSTM1 RRM2 DEFB4A CDK1 CDKN1A PRRC2C CXCR4 BAP1 KRT7 MIR139 PVT1 MARCHF8 LASP1 DEPDC1 NAT1 MIR708 IGF2 CD86 MDC1-AS1 ZDHHC11
ALDH2 KISS1 PLK1 URGCP PRECSIT GLI1 SOX9 CHGA UBE2N PPIG ZEB1 SLC39A11 MIR199A2 CD24 ALKBH1 SLC19A1 LOXL1 SP4 ATR FBLN5 RHOBTB2 ATN1 CCAR2 WLS UNC5B
DCLK1 PDGFRB ANXA1 XRCC4 GATA3 MRC1 ITPR1 AATBC VDR CCN3 EPAS1 ZEB2 IGSF21 RPS6KB1 MCM7 LGALS3 KDM5B MT1A RNH1 YJEFN3 IL1B PTGS2 MIR10B HDAC8 IRF1
MCPH1 PTMA CLPTM1L SPINK1 RAD51 SSRP1 SHBG GLS SFXN1 RALA TOP3A LINC00312 EIF3B STMN1 SPAG9 NAIP RBP1 LTB4R2 SLC2A14 FANCA CALCR ESR2 CDKN1C MTHFR MIR363
MIR24-1 SMYD3 PTK2 SLC26A8 UGT1A MT3 NRAS SUZ12 TBC1D9 BLZF1 NOS3 NELL1 AR FOXM1 SFRP2 PBRM1 TBL1XR1 SDC1 TCF21 GSEC OGG1 MAPK14 DMTF1 MIR505 CDK2
XPC AOC1 MIR152 BSG SATB1 PAQR3 SMC1B MT1E CDKN1B MIR222 DOC2A TRAF6 PSMD9 UHRF1 IL4 ELAVL3 CHD6 COX8A MME SULT2A1 SP3 TMED7 TCHP ALKBH2 AURKA
POR SLC35A2 S100A11 PSCA NOS2 NQO1 MIR1244-1 SLC2A3 ASS1 ZNF189 ALKBH3 HIF1A-AS2 PIWIL2 SDS MIR379 LIN28B FHIT RARRES1 TFPI2 SMPD1 DAPK1 SERPINA13P RING1 ISL1 AMFR
MYCN CUL3 MSH3 GSK3B GSN PCDH17 RGS6 LMX1A FSD1L GLIPR1 ESPL1 MYC RGS2 E2F4 HNF4A NTNG2 MIR497 CASP3 S100A9 MT2A TAGLN2 TBP VGF MIR373 SLC16A1
IGF1R MIR323A ELK1 CARD10 RREB1 ALB SETD6 PAK5 KLF4 GAS1 GCLM UMPS MIR23B AS3MT ERCC6 SFRP5 SMAD4 RGS4 HES1 TBL2 PIK3R1 CCR5 LAMA2 HSPA4 DCTN6
ABCC3 PLAU ERCC5 DHRS9 CRYZ ALOX12 LY6K ATM BCL2L1 NME1 DNMT1 MED19 CCNE1 PENK LIN28A CA9 TEX19 PODN MYLIP BCAR1 MYLK HSPA1B PSMB2 ITPR2 ETS1
FOS LIAS RALGAPA2 LITAF MIR96 PGAM1 ADAM10 UBIAD1 GCLC CASP8 FBLN1 HOTAIR TLR9 HPGDS MIR192 CCNB1 APRT HRAS MIR210 DLG5 MIR143 GSTO2 NCAN GSTK1 SLC38A3
ISG15 HDAC2 GADL1 NECTIN4 SLC22A3 CLU HLA-C CD44 H19 GORASP1 PCDH8 PPARG CETN1 TAFAZZIN SUB1 XYLT2 PLG INTS2 OR8S1 TERF2 NQO2 EDN1 GATA4 S100A7 NBN
MT-CO2 LCN2 GEMIN2 IFNG VEGFD THBD E2F1 MIR20A CD47 IL5RA BRMS1 ESM1 WDR5 GLI2 HDAC4 SELENOF NEK6 KAT7 WNT6 CYP1B1 PLEKHF1 PIK3CA MAPK15 MDM4 TBX2
MIR144 TMEFF2 GPR87 MIR100 SFRP4 EPHA2 LIG3 SYT1 CADM1 APC GNAS COP1 IGFBP2 FYN HSPA2 MIR148A KRAS GLB1 MAD2L1 IL17D IBSP FGFR1 ZNF165 TLNRD1 MFGE8
PDRG1 CXCL12 NUDT6 HSPB1 TMED7-TICAM2 TIMP1 CTNNB1 SOX11 CALHM1 NEDD4 XRCC5 TTK SNRNP70 XIAP SMPDL3A RXRA FGFR2 MIR30A NELL2 SFN PTK2B GGN DNAH8 PCAT1 BAMBI
TP73 FOSB FPR2 HBEGF TIMP3 JARID2 MIR493 AGTR1 EFNA1 HOXA9 MIR18A CYP1A1 CIB2 RENBP MIR224 HIPK2 TSC1 GADD45A NR4A2 FSD1 BRD2 EOMES PPM1B MIR449A TRPV2
PTPN12 SYN3 MST1R PPARA UPK2 HNRNPK CDH16 RAC1 TNFRSF10B HTC2 TSGA10 PTCH1 JUP MAGEA9 CDH1 AGL POU4F2 ST14 FOXO4 NKX6-2 SOD2 IFI27 CALR ELAVL2 LOXL4
GOLPH3 EPHX1 SLC12A9 EEF1E1 ZNRD2 MCM5 IFNA1 CFTR MGMT CREBBP CMTM8 ANXA5 SOCS7 BTG2 FGFR4 HSD3B2 TXNIP HSPA5 TGFBR1 FZD8 CHEK1 STAG2 HDAC9 UNC5A MTA2
BAD LRP6 CXCL8 ST6GAL1 LOX MUC2 MT-CYB POTEF ID4 CDKN2B MCTS1 INPP4B KHDRBS1 AGR2 IL17A LGALS7 MALAT1 ADM MIR1236 ERCC4 RECK NID2 CTTN GPRC5A TGFB2
ABCC2 HTRA1 ILK RUNX3 ICAM1 MCL1 ARHGAP24 ERBB2 LYPD4 EBP UCN DICER1 TIMM8A DCK EDIL3 RFC1 JUN TRIM27 FERMT1 ZBTB7A LGALS1 KRT19 MAPK3 SENP2 MARCKSL1
MIR199A1 MXI1 DRG1 MET DEK CMA1 CAV1 SPARC CTNNA3 HIF1A SNAP25 RNF8 AKT2 HLA-DOA TLR3 LTB KNG1 HIC2 MYDGF FGF2 SOX4 STAT1 APAF1 ABCB6 CEACAM5
MAPK8 SOX2 AQP3 DAPK2 MIR200C DROSHA NF2 LCN1 RHEB SREBF2 GSTZ1 CCL2 STS LTA GDE1 CLMB ERCC1 KIDINS220 CDC20 MMP3 CCNH MIR1180 GPAA1 MUC1 PITX2
HMGA1 VCAN NOS1 MAS1 ITK VIM ERCC2 METTL13 ZNF154 S100A1 PCDH7 TRIM29 MYCL CENPU IRAK1 KMT2A PSG2 SLC39A2 LRAT GEMIN4 PPARD NRP1 MIR30D UCA1 SLC16A10
MIR409 TRIM24 MED15 MSH6 DEFB4B ADORA2A CIB1 GJA1 TNKS IFNB1 BDNF VEGFC CXCR2 MIR182 DCC ZNF224
